Organism: Homo sapiens
Source: Harmonizome dataset GO Cellular Component Annotations 2023
Set type: cellular component
Association: gene-cellular component associations from curated gene annotations
Measurement: association by literature curation

Genes (16):
ACTG2, MYH1, MYH10, MYH11, MYH13, MYH15, MYH2, MYH3, MYH4, MYH6, MYH7, MYH7B, MYH8, MYH9, MYO18A, MYO18B

Set: myosin filament
A protein complex containing myosin heavy chains, plus associated light chains and other proteins, in which the myosin heavy chains are arranged into a filament. (Gene Ontology, GO_0032982)
Link: http://amigo.geneontology.org/amigo/term/GO:0032982
